# hsa-miR-1264

Organism: Homo sapiens
Source: Harmonizome dataset TargetScan Predicted Nonconserved microRNA Targets
Set type: microRNA
Association: target gene-microRNA associations predicted using nonconserved miRNA seed sequences
Measurement: association by computational motif search

microRNA 1264. microRNAs (miRNAs) are short (20-24 nt) non-coding RNAs that are involved in post-transcriptional regulation of gene expression in multicellular organisms by affecting both the stability and translation of mRNAs. miRNAs are transcribed by RNA polymerase II as part of capped and polyadenylated primary transcripts (pri-miRNAs) that can be either protein-coding or non-coding. The primary transcript is cleaved by the Drosha ribonuclease III enzyme to produce an approximately 70-nt stem-loop precursor miRNA (pre-miRNA), which is further cleaved by the cytoplasmic Dicer ribonuclease to generate the mature miRNA and antisense miRNA star (miRNA*) products. The mature miRNA is incorporated into a RNA-induced silencing complex (RISC), which recognizes target mRNAs through imperfect base pairing with the miRNA and most commonly results in translational inhibition or destabilization of the target mRNA. The RefSeq represents the predicted microRNA stem-loop. [provided by RefSeq, Sep 2009] (NCBI Entrez Gene Database, 100302251)

Genes (414):
TEX15, ATP2C1, SULT2A1, UBL5, TP53BP2, GMPR, PAPPA2, STARD3NL, ATP1B3, SYF2, NEXMIF, SCAPER, TTC17, TRA2B, CXADR, RNASE4, RGS13, MGARP, NAPEPLD, TSNAX, FBXO38, TECRL, QTRT2, RPGR, BIRC6,
GYG1, MECOM, KLF11, SKIC8, ZBED8, MLH1, CD96, ZNF292, RBM11, PFKFB1, DAAM1, CDC7, CLCC1, PHKB, URB2, HERPUD1, COPS7B, FRZB, CA8, ZNF233, MTRF1, HBP1, EMC2, ALDH8A1, CYP24A1,
ANKRD50, CRYZL1, TC2N, OAS3, BZW1, ZFP42, MFSD8, CLDN10, CD200R1, SEM1, KCNT2, SPTAN1, DHX36, ZNF37A, CPLX4, GCSH, UNK, LZTFL1, GNAO1, TTLL7, TLR6, LGSN, SFMBT1, ZNF507, TMEM212,
ANGPT2, OSGEPL1, PPP2CA, NLGN1, SRR, LANCL3, ARG1, TRIM26, RPL31, FAM120C, DDX6, CYP1B1, WDR20, PNPLA4, MTAP, ZBED3, ZFP30, SLC18B1, ATP6V1G2, AGFG1, TIMM8A, ZFAND5, SEMA4D, FNIP2, SLC1A3,
ACOX3, AFF4, KLHL31, ZNF621, BTBD8, DEPDC1B, GPN1, IFNW1, TFAM, CHM, DICER1, CEMIP, DOCK9, DBR1, DLX5, ENAM, C6orf120, TAF11, HIKESHI, RIMBP2, NT5DC1, SMCO3, GALNT12, SLC4A8, PSEN2,
AFP, AP3S2, ACADM, KDSR, SEC11A, SKP1, MAP3K7, SMYD4, CD55, SCN7A, PSMD2, BAZ2B, SRPX, GON7, MLEC, TUBB1, VPS54, ARPIN-AP3S2, EBF3, DNMT1, TMEM170A, LARP7, RFX6, TRAPPC10, TTC8,
ANTXR1, PSRC1, FPR2, NFATC3, CDCP2, TMEM213, MSANTD3, ELF2, DKK2, RRP15, WDR36, GPR12, GLIS3, TMPRSS3, PPP2R3A, LRRCC1, XRN1, C5orf47, DIPK1A, CCDC198, RBM12B, PCDH18, ZNF596, PCF11, NOTCH1,
DNAJC24, EXD2, SAMD8, PLAC8, CANX, NPY1R, JAK1, EPRS1, BIN2, SKAP2, EPOR, UPP2, HERC2, MCL1, NSL1, MED28, ZC3H13, LEFTY1, PLAG1, SLC25A46, ARHGAP28, CPE, CDYL, SERPINA10, SCCPDH,
CDH1, DYNLT3, NABP1, ARID1A, PIK3AP1, A2M, MEST, GTF2H1, BNIP3L, TSPAN2, LNPEP, LARP1B, PDZK1IP1, TP63, ZBTB14, RAD21, WASL, CBLN4, GLIPR1, DNMT3L, CACTIN, NAA20, HHATL, SAP18, ZMYM1,
ESRP1, TAL2, ELK4, SLC36A3, GDA, CCT7, CCT5, PPHLN1, LRRC18, PTPRO, MACF1, NCOA2, ADIPOR2, UNC80, FRMD4B, INTU, COG7, DDIAS, PDZD2, SESTD1, FLT4, HNRNPH1, ABHD5, ZNF675, ARMCX2,
CORIN, MSANTD2, RAD1, ARMCX1, ARHGAP32, LARS1, POFUT1, NID2, IRF2BPL, GPR180, AK3, ZNF146, SEPTIN2, ENTHD1, THAP6, DCAF4L1, MTO1, ZNF433, LRRC7, OTULINL, KCNC1, RADIL, FRA10AC1, DCAF12L1, ANXA1,
GATM, ARHGAP12, DYTN, LRRC40, RNLS, AP1AR, ID2, TRIM44, MAP10, C8orf48, ALG13, ATXN3, SLC35G1, EBAG9, RRN3, KDM5A, THUMPD1, DIO2, PLD5, CCL25, KDM6A, ARL6IP6, NXT2, SUCO, CAMSAP2,
ZNF680, OBI1, IVNS1ABP, GET1, IPMK, RNF144B, USP9Y, KCNG3, ATG5, PCTP, C21orf91, BANK1, FZD7, ZW10, RNF11, RAB12, EWSR1, KATNAL1, SERINC3, SLC39A10, EFNA2, JKAMP, CNOT6L, RGPD2, GLRA3,
PDHA1, LGR6, SEPSECS, ING5, PRKD3, DHFR, MPHOSPH8, GTF3C4, DBT, FGGY, MPZL3, RFPL4B, TNFSF10, LHX9, CD83, LEPROT, NR2C1, NUFIP2, GOLGA8B, MMP13, ADGRF5, NADK, ROBO4, MORN5, SNRPB2,
ETV3, GALK2, PIGM, GPNMB, SEC14L5, SNAPC3, PTPN7, NRXN1, NFATC1, ARPC2, H2AC1, NIPSNAP3A, NAT1, UBE2B, FBXL5, TCOF1, AMIGO1, ATRNL1, ARL6IP5, SLC10A1, RNF38, RSU1, ZNF800, SRSF12, RAPGEF3,
AMDHD1, WSCD1, UBE4B, NUDT5, ZNF706, VWC2, ADPGK, CYRIB, NAV3, PRPF38A, SENP8, FKBP5, TIAL1, FBXO16, VPS13B, GOLGA8A, CDC20B, PEX7, FCRL2, LVRN, NRAS, VEPH1, TCP11L1, OSBP, C5orf63,
TWSG1, CCDC146, SLC16A6, TMEM200A, PLEK2, MRE11, RAB7A, GPR63, SOCS2, GNAL, SORD, CISH, TLL1, H1-0

Link: http://www.targetscan.org/cgi-bin/targetscan/vert_70/targetscan.cgi?mirg=hsa-miR-1264
